microRNA set: N-glycan antennae elongation in the medial/trans-Golgi
Species: Homo sapiens
Database: miEAA, miRPathDB Reactome mature

microRNAs (1):
hsa-miR-30c-5p
